# Metabolic acidosis

Organism: Homo sapiens
Source: Human Phenotype Ontology gene annotations

Metabolic acidosis (MA) is characterized by a fall in blood pH due to a reduction of serum bicarbonate concentration. This can occur as a result of either the accumulation of acids (high anion gap MA) or the loss of bicarbonate from the gastrointestinal tract or the kidney (hyperchloremic MA). By definition, MA is not due to a respirary cause.

Genes with this phenotype in their diseases (136):
- MRPS22 (mitochondrial ribosomal protein S22): hypotonia with lactic acidemia and hyperammonemia (OMIM:611719)
- DEF6 (DEF6 guanine nucleotide exchange factor): immunodeficiency 87 and autoimmunity (OMIM:619573, 2/3)
- MPV17 (mitochondrial inner membrane protein MPV17): mitochondrial DNA depletion syndrome 6 (hepatocerebral type) (OMIM:256810, 5/6)
- MCCC2 (methylcrotonyl-CoA carboxylase subunit 2): 3-methylcrotonyl-CoA carboxylase 2 deficiency (OMIM:210210)
- ALDH6A1 (aldehyde dehydrogenase 6 family member A1): methylmalonate semialdehyde dehydrogenase deficiency (OMIM:614105)
- FBXL4 (F-box and leucine rich repeat protein 4): mitochondrial DNA depletion syndrome 13 (OMIM:615471, 5/5)
- OAS2 (2'-5'-oligoadenylate synthetase 2): autoimmune interstitial lung, joint, and kidney disease (OMIM:621409, 1/1)
- GCSH (glycine cleavage system protein H): multiple mitochondrial dysfunctions syndrome 7 (OMIM:620423, 1/2)
- SCO1 (synthesis of cytochrome C oxidase 1): mitochondrial complex IV deficiency, nuclear type 4 (OMIM:619048, 1/1)
- KYNU (kynureninase): Hydroxykynureninuria (ORPHA:79155, frequent)
- PSKH1 (protein serine kinase H1): cholestasis, progressive familial intrahepatic, 13 (OMIM:620962, 1/1)
- PBX1 (PBX homeobox 1): Renal hypoplasia, bilateral (ORPHA:97362, occasional)
- IVD (isovaleryl-CoA dehydrogenase): Isovaleric acidemia (ORPHA:33, very frequent); isovaleric acidemia (OMIM:243500)
- SCNN1A (sodium channel epithelial 1 subunit alpha): Generalized pseudohypoaldosteronism type 1 (ORPHA:171876, very frequent); pseudohypoaldosteronism, type IB1, autosomal recessive (OMIM:264350, 10/10)
- HMGCL (3-hydroxy-3-methylglutaryl-CoA lyase): 3-hydroxy-3-methylglutaric aciduria (ORPHA:20, very frequent); 3-hydroxy-3-methylglutaric aciduria (OMIM:246450, 20/20)
- LARS2 (leucyl-tRNA synthetase 2, mitochondrial): hydrops-lactic acidosis-sideroblastic anemia-multisystemic failure syndrome (OMIM:617021, 1/1)
- GK (glycerol kinase): inborn glycerol kinase deficiency (OMIM:307030, 1/1)
- APRT (adenine phosphoribosyltransferase): adenine phosphoribosyltransferase deficiency (OMIM:614723, 1/1)
- CTNS (cystinosin, lysosomal cystine transporter): nephropathic cystinosis (OMIM:219800, 11/18); Juvenile nephropathic cystinosis (ORPHA:411634, very rare)
- SCO2 (synthesis of cytochrome C oxidase 2): cardioencephalomyopathy, fatal infantile, due to cytochrome c oxidase deficiency 1 (OMIM:604377, 5/5)
- CA5A (carbonic anhydrase 5A): hyperammonemic encephalopathy due to carbonic anhydrase VA deficiency (OMIM:615751, 4/4)
- STX3 (syntaxin 3): Microvillus inclusion disease (ORPHA:2290, frequent); diarrhea 12, with microvillus atrophy (OMIM:619445, 2/2)
- AARS2 (alanyl-tRNA synthetase 2, mitochondrial): combined oxidative phosphorylation defect type 8 (OMIM:614096, 1/2)
- PCCB (propionyl-CoA carboxylase subunit beta): propionic acidemia (OMIM:606054)
- NDUFV1 (NADH:ubiquinone oxidoreductase core subunit V1): mitochondrial complex I deficiency, nuclear type 4 (OMIM:618225)
- MMACHC (metabolism of cobalamin associated C): Methylmalonic acidemia with homocystinuria, type cblC (ORPHA:79282, very rare); methylmalonic aciduria and homocystinuria type cblC (OMIM:277400)
- SCNN1G (sodium channel epithelial 1 subunit gamma): Generalized pseudohypoaldosteronism type 1 (ORPHA:171876, very frequent); PSEUDOHYPOALDOSTERONISM, TYPE IB3, AUTOSOMAL RECESSIVE (OMIM:620126, 1/1)
- GSS (glutathione synthetase): congenital nonspherocytic hemolytic anemia 6 (OMIM:231900, 2/4)
- MYO5B (myosin VB): Microvillus inclusion disease (ORPHA:2290, frequent)
- GATM (glycine amidinotransferase): Fanconi renotubular syndrome 1 (OMIM:134600, 28/28)
- NDUFS7 (NADH:ubiquinone oxidoreductase core subunit S7): mitochondrial complex I deficiency, nuclear type 3 (OMIM:618224)
- FH (fumarate hydratase): Fumaric aciduria (ORPHA:24, very rare); fumaric aciduria (OMIM:606812, 1/2)
- GLYCTK (glycerate kinase): D-glyceric aciduria (ORPHA:941, very frequent); D-glyceric aciduria (OMIM:220120)
- UMOD (uromodulin): familial juvenile hyperuricemic nephropathy type 1 (OMIM:162000, 1/1)
- SCNN1B (sodium channel epithelial 1 subunit beta): Generalized pseudohypoaldosteronism type 1 (ORPHA:171876, very frequent); pseudohypoaldosteronism, type IB2, autosomal recessive (OMIM:620125)
- DPYS (dihydropyrimidinase): dihydropyrimidinuria (OMIM:222748)
- RRAGD (Ras related GTP binding D): hypomagnesemia 7, renal, with or without dilated cardiomyopathy (OMIM:620152, 4/8)
- VIPAS39 (VPS33B interacting protein, apical-basolateral polarity regulator, spe-39 homolog): arthrogryposis, renal dysfunction, and cholestasis 2 (OMIM:613404, 1/1)
- SLC25A3 (solute carrier family 25 member 3): Cardiomyopathy-hypotonia-lactic acidosis syndrome (ORPHA:91130, very frequent); cardiomyopathy-hypotonia-lactic acidosis syndrome (OMIM:610773)
- NDUFAF4 (NADH:ubiquinone oxidoreductase complex assembly factor 4): mitochondrial complex I deficiency, nuclear type 15 (OMIM:618237, 9/9)
- ACAT1 (acetyl-CoA acetyltransferase 1): Beta-ketothiolase deficiency (ORPHA:134, very frequent)
- CYP27B1 (cytochrome P450 family 27 subfamily B member 1): vitamin D-dependent rickets, type 1A (OMIM:264700, 1/1)
- ALDOB (aldolase, fructose-bisphosphate B): hereditary fructose intolerance (OMIM:229600); Hereditary fructose intolerance (ORPHA:469, occasional)
- SLC25A19 (solute carrier family 25 member 19): Amish lethal microcephaly (ORPHA:99742, very frequent)
- PNPO (pyridoxamine 5'-phosphate oxidase): Pyridoxamine-5-phosphate deficiency-developmental and epileptic encephalopathy (ORPHA:79096, frequent); pyridoxal phosphate-responsive seizures (OMIM:610090)
- NDUFB10 (NADH:ubiquinone oxidoreductase subunit B10): mitochondrial complex 1 deficiency, nuclear type 35 (OMIM:619003, 1/1)
- MCEE (methylmalonyl-CoA epimerase): methylmalonic acidemia due to methylmalonyl-CoA epimerase deficiency (OMIM:251120, 1/1)
- CPT2 (carnitine palmitoyltransferase 2): Carnitine palmitoyl transferase II deficiency, neonatal form (ORPHA:228308, occasional)
- PRDX1 (peroxiredoxin 1): methylmalonic aciduria and homocystinuria type cblC (OMIM:277400)
- SLC4A4 (solute carrier family 4 member 4): autosomal recessive proximal renal tubular acidosis (OMIM:604278, 1/1)
- EHHADH (enoyl-CoA hydratase and 3-hydroxyacyl CoA dehydrogenase): Fanconi renotubular syndrome 3 (OMIM:615605)
- CACNA1S (calcium voltage-gated channel subunit alpha1 S): Malignant hyperthermia of anesthesia (ORPHA:423, frequent)
- PPA2 (inorganic pyrophosphatase 2): sudden cardiac failure, infantile (OMIM:617222, occasional)
- ACADVL (acyl-CoA dehydrogenase very long chain): Very long chain acyl-CoA dehydrogenase deficiency (ORPHA:26793, very rare)
- GCDH (glutaryl-CoA dehydrogenase): glutaryl-CoA dehydrogenase deficiency (OMIM:231670)
- SLC37A4 (solute carrier family 37 member 4): glycogen storage disease Ib (OMIM:232240)
- COA6 (cytochrome c oxidase assembly factor 6): cardioencephalomyopathy, fatal infantile, due to cytochrome c oxidase deficiency 4 (OMIM:616501, 1/1)
- SLC2A2 (solute carrier family 2 member 2): Fanconi-Bickel syndrome (ORPHA:2088, frequent)
- PLPBP (pyridoxal phosphate binding protein): epilepsy, early-onset, vitamin B6-dependent (OMIM:617290, 5/7)
- KCNJ5 (potassium inwardly rectifying channel subfamily J member 5): familial hyperaldosteronism type III (OMIM:613677, occasional)
- FOCAD (focadhesin): liver disease, severe congenital (OMIM:619991, 3/14)
- VPS33B (VPS33B late endosome and lysosome associated): arthrogryposis, renal dysfunction, and cholestasis 1 (OMIM:208085)
- AUH (AU RNA binding methylglutaconyl-CoA hydratase): 3-methylglutaconic aciduria type 1 (OMIM:250950)
- CLMP (CXADR like cell adhesion molecule): congenital short bowel syndrome, autosomal recessive (OMIM:615237, 3/3)
- ACADS (acyl-CoA dehydrogenase short chain): Short chain acyl-CoA dehydrogenase deficiency (ORPHA:26792, frequent)
- ATP6V0A4 (ATPase H+ transporting V0 subunit a4): renal tubular acidosis, distal, 3, with or without sensorineural hearing loss (OMIM:602722)
- SLC52A1 (solute carrier family 52 member 1): ariboflavinosis (OMIM:615026, 1/1)
- MMAA (metabolism of cobalamin associated A): methylmalonic aciduria, cblA type (OMIM:251100, 1/1)
- NDUFS2 (NADH:ubiquinone oxidoreductase core subunit S2): mitochondrial complex I deficiency, nuclear type 6 (OMIM:618228, 1/6)
- UQCRH (ubiquinol-cytochrome c reductase hinge protein): mitochondrial complex III deficiency, nuclear type 11 (OMIM:620137, 2/2)
- RYR1 (ryanodine receptor 1): Malignant hyperthermia of anesthesia (ORPHA:423, frequent)
- LYRM4 (LYR motif containing 4): combined oxidative phosphorylation deficiency 19 (OMIM:615595, 2/2)
- MLYCD (malonyl-CoA decarboxylase): malonic aciduria (OMIM:248360); Malonic aciduria (ORPHA:943, frequent)
- SLC4A1 (solute carrier family 4 member 1 (Diego blood group)): renal tubular acidosis, distal, 4, with hemolytic anemia (OMIM:611590)
- NR3C2 (nuclear receptor subfamily 3 group C member 2): autosomal dominant pseudohypoaldosteronism type 1 (OMIM:177735)
- AGXT (alanine--glyoxylate aminotransferase): primary hyperoxaluria type 1 (OMIM:259900); Primary hyperoxaluria type 1 (ORPHA:93598, very frequent)
- PDHA1 (pyruvate dehydrogenase E1 subunit alpha 1): pyruvate dehydrogenase E1-alpha deficiency (OMIM:312170, 1/1)
- PAX2 (paired box 2): Renal hypoplasia, bilateral (ORPHA:97362, occasional)
- NFS1 (NFS1 cysteine desulfurase): combined oxidative phosphorylation deficiency 52 (OMIM:619386, 3/3)
- FBP1 (fructose-bisphosphatase 1): Fructose-1,6-bisphosphatase deficiency (ORPHA:348, very frequent); fructose-1,6-bisphosphatase deficiency (OMIM:229700, 1/1)
- OPLAH (5-oxoprolinase, ATP-hydrolysing): 5-oxoprolinase deficiency (ORPHA:33572, occasional)
- DLD (dihydrolipoamide dehydrogenase): pyruvate dehydrogenase E3 deficiency (OMIM:246900)
- UPB1 (beta-ureidopropionase 1): beta-ureidopropionase deficiency (OMIM:613161, 1/4)
- HNF4A (hepatocyte nuclear factor 4 alpha): Fanconi renotubular syndrome 4 with maturity-onset diabetes of the young (OMIM:616026, 1/1)
- ACADM (acyl-CoA dehydrogenase medium chain): medium chain acyl-CoA dehydrogenase deficiency (OMIM:201450, 20/20)
- HADHB (hydroxyacyl-CoA dehydrogenase trifunctional multienzyme complex subunit beta): mitochondrial trifunctional protein deficiency 2 (OMIM:620300, 3/6)
- HPD (4-hydroxyphenylpyruvate dioxygenase): hawkinsinuria (OMIM:140350, 2/3); Hawkinsinuria (ORPHA:2118, very frequent)
- ERCC6 (ERCC excision repair 6, chromatin remodeling factor): cerebrooculofacioskeletal syndrome 1 (OMIM:214150, 1/3)
- PDHX (pyruvate dehydrogenase complex component X): pyruvate dehydrogenase E3-binding protein deficiency (OMIM:245349)
- NDUFB11 (NADH:ubiquinone oxidoreductase subunit B11): mitochondrial complex I deficiency, nuclear type 30 (OMIM:301021, 1/1)
- AK2 (adenylate kinase 2): reticular dysgenesis (OMIM:267500, 1/1)
- BCS1L (BCS1 ubiquinol-cytochrome c reductase complex chaperone): mitochondrial complex III deficiency nuclear type 1 (OMIM:124000, 2/2)
- WNK1 (WNK lysine deficient protein kinase 1): pseudohypoaldosteronism type 2C (OMIM:614492)
- NDUFAF1 (NADH:ubiquinone oxidoreductase complex assembly factor 1): mitochondrial complex I deficiency, nuclear type 11 (OMIM:618234)
- NDUFB8 (NADH:ubiquinone oxidoreductase subunit B8): mitochondrial complex I deficiency, nuclear type 32 (OMIM:618252, 2/2)
- HSD17B10 (hydroxysteroid 17-beta dehydrogenase 10): HSD10 disease, neonatal type (ORPHA:391457, very frequent); HSD10 disease, infantile type (ORPHA:391428, frequent); HSD10 mitochondrial disease (OMIM:300438)
- LCT (lactase): congenital lactase deficiency (OMIM:223000)
- NDUFA6 (NADH:ubiquinone oxidoreductase subunit A6): mitochondrial complex I deficiency, nuclear type 33 (OMIM:618253)
- NADK2 (NAD kinase 2, mitochondrial): progressive encephalopathy with leukodystrophy due to DECR deficiency (OMIM:616034, 1/1)
- CA2 (carbonic anhydrase 2): Osteopetrosis with renal tubular acidosis (ORPHA:2785, very rare)
- MTO1 (mitochondrial tRNA translation optimization 1): mitochondrial hypertrophic cardiomyopathy with lactic acidosis due to MTO1 deficiency (OMIM:614702, 3/3)
- TAOK1 (TAO kinase 1): developmental delay with or without intellectual impairment or behavioral abnormalities (OMIM:619575, 1/8)
- TANGO2 (transport and golgi organization 2 homolog): recurrent metabolic encephalomyopathic crises-rhabdomyolysis-cardiac arrhythmia-intellectual disability syndrome (OMIM:616878, 1/1)
- MRPL3 (mitochondrial ribosomal protein L3): combined oxidative phosphorylation defect type 9 (OMIM:614582, 1/1)
- NDUFS1 (NADH:ubiquinone oxidoreductase core subunit S1): mitochondrial complex I deficiency, nuclear type 5 (OMIM:618226, 2/3)
- PET100 (PET100 cytochrome c oxidase chaperone): mitochondrial complex IV deficiency, nuclear type 12 (OMIM:619055, 1/1)
- NDUFAF8 (NADH:ubiquinone oxidoreductase complex assembly factor 8): mitochondrial complex I deficiency, nuclear type 34 (OMIM:618776)
- POLG2 (DNA polymerase gamma 2, accessory subunit): mitochondrial DNA depletion syndrome 16 (hepatic type) (OMIM:618528, 1/1)
- COX10 (cytochrome c oxidase assembly factor heme A:farnesyltransferase COX10): mitochondrial complex IV deficiency, nuclear type 3 (OMIM:619046, 1/1)
- COX6B1 (cytochrome c oxidase subunit 6B1): mitochondrial complex IV deficiency, nuclear type 7 (OMIM:619051, 11/11)
- COX14 (cytochrome c oxidase assembly factor COX14): mitochondrial complex IV deficiency, nuclear type 10 (OMIM:619053, 1/1)
- GFM1 (G elongation factor mitochondrial 1): hepatoencephalopathy due to combined oxidative phosphorylation defect type 1 (OMIM:609060, 2/2)
- CUL3 (cullin 3): pseudohypoaldosteronism type 2E (OMIM:614496)
- BOLA3 (bolA family member 3): Multiple mitochondrial dysfunctions syndrome type 2 (ORPHA:401874, occasional)
- OGDH (oxoglutarate dehydrogenase): oxoglutaricaciduria (OMIM:203740)
- HLCS (holocarboxylase synthetase): holocarboxylase synthetase deficiency (OMIM:253270, 1/1)
- GALT (galactose-1-phosphate uridylyltransferase): classic galactosemia (OMIM:230400)
- UQCRC2 (ubiquinol-cytochrome c reductase core protein 2): mitochondrial complex III deficiency nuclear type 5 (OMIM:615160, 3/3)
- SUOX (sulfite oxidase): isolated sulfite oxidase deficiency (OMIM:272300, 1/1)
- SLC5A1 (solute carrier family 5 member 1): glucose-galactose malabsorption (OMIM:606824)
- MMAB (metabolism of cobalamin associated B): methylmalonic aciduria, cblB type (OMIM:251110)
- IBA57 (iron-sulfur cluster assembly factor IBA57): multiple mitochondrial dysfunctions syndrome 3 (OMIM:615330)
- IFT56 (intraflagellar transport 56): biliary, renal, neurologic, and skeletal syndrome (OMIM:619534, 1/6)
- HIBCH (3-hydroxyisobutyryl-CoA hydrolase): Neurodegeneration due to 3-hydroxyisobutyryl-CoA hydrolase deficiency (ORPHA:88639, frequent)
- NDUFA2 (NADH:ubiquinone oxidoreductase subunit A2): mitochondrial complex I deficiency, nuclear type 13 (OMIM:618235)
- TUFM (Tu translation elongation factor, mitochondrial): combined oxidative phosphorylation defect type 4 (OMIM:610678)
- LRPPRC (leucine rich pentatricopeptide repeat containing): Congenital lactic acidosis, Saguenay-Lac-Saint-Jean type (ORPHA:70472, very frequent)
- NDUFA9 (NADH:ubiquinone oxidoreductase subunit A9): mitochondrial complex I deficiency, nuclear type 26 (OMIM:618247, 1/1)
- PCCA (propionyl-CoA carboxylase subunit alpha): propionic acidemia (OMIM:606054)
- PLVAP (plasmalemma vesicle associated protein): diarrhea 10, protein-losing enteropathy type (OMIM:618183, 1/1)
- FAH (fumarylacetoacetate hydrolase): tyrosinemia type I (OMIM:276700, 12/18)
- UQCRB (ubiquinol-cytochrome c reductase binding protein): mitochondrial complex III deficiency nuclear type 3 (OMIM:615158, 1/1)
- MRPS28 (mitochondrial ribosomal protein S28): combined oxidative phosphorylation deficiency 47 (OMIM:618958, 1/1)
- UQCC2 (ubiquinol-cytochrome c reductase complex assembly factor 2): mitochondrial complex III deficiency nuclear type 7 (OMIM:615824)
- HMGCS2 (3-hydroxy-3-methylglutaryl-CoA synthase 2): 3-hydroxy-3-methylglutaryl-CoA synthase deficiency (OMIM:605911, 20/22)
- RBCK1 (RANBP2-type and C3HC4-type zinc finger containing 1): polyglucosan body myopathy 1 with or without immunodeficiency (OMIM:615895, 1/3)

Genes in whose patients this phenotype was looked for and not seen (1):
- GRHPR (glyoxylate and hydroxypyruvate reductase): primary hyperoxaluria type 2 (OMIM:260000, 0/1)

Further genes annotated to more specific terms (43):
ATP6V1B1, BTD, CAD, CLCNKB, CLDN16, COA8, COX15, CPT1A, CYC1, EPG5, FASTKD2, FLNA, GATA3, HNF1B, IARS2, INVS, JAG1, KLHL3, MCCC1, MMUT, MT-ATP8, MT-TL1, MT-TN, MT-TS1, NDUFAF6,
NEUROG3, NFU1, NOTCH2, OCRL, PC, PHKA2, PHKB, PHKG2, PIGA, POLRMT, RMND1, RRM2B, SLC12A3, SLC34A1, SLC7A7, SURF1, TACO1, WNK4

Identifier: HP:0001942
Parent terms: is a Acidosis
Child terms with annotated genes: Renal tubular acidosis (58); Chronic metabolic acidosis (1); Episodic metabolic acidosis (5); Hyperchloremic metabolic acidosis (13); Mixed respiratory and metabolic acidosis (1); Hyperkalemic metabolic acidosis (1); Metabolic ketoacidosis (4)
